Organism: Homo sapiens
Source: ChEA3 tissue library, circulatory
Content: genes co-expressed with the factor in samples of this tissue

Co-expressed genes (300):
TP73, UGT2B7, USP43, ZBED10P, ZIC2, RBM11, CA10, MNX1, LARGE2, CAPSL, NOTUM, TERT, MANEAL, NETO1, SEPTIN14P12, FBXO2, RASGEF1C, CD70, CDC42BPG, AP1M2, LRRN4, CSPG5, C1QL1, TINAG, LSR,
IL22RA1, S100A2, KIAA0319, PKP3, KRT8, HENMT1, MT1JP, ARHGEF16, C1QL4, NEUROG2, LRTM2, SLC48A1, ADGRB1, KREMEN2, NBEAP3, MAD2L2, PHF21B, BEGAIN, ZBED2, SPINT2, NCOR1P1, NMD3P1, DLX1, KIF2C, VSTM1,
UCN2, CATSPERZ, LY6K, MYBL2, RIPK4, PDZD4, INSM2, CLDN9, RP11-501C14.7, RECQL4, E2F1, PDZK1IP1, CATSPERQ, BRSK2, RHEBL1, KCTD14, ENO1, DDX27, PKMYT1, CDT1, HOXD11, RARRES2P6, PRSS22, CYP4F29P, KHDC1L,
STRA13, FBXL16, HMSD, GPRIN1, KRT32, NELFCD, FAM241B, GJB3, GRIN2C, TRAIP, RAB19, H2AB3, CTSV, E2F2, GPRC5D, TMEM52, GALNT14, MCIDAS, LA16C-60H5.7, HUS1B, LHX1, PROC, HNF1B, POU5F1, OTX1,
CCNO, FAHD2B, RP4-800M22.1, ACTR5, CHMP1A, FAM81A, NUDT1, RBFA, RPS6KA1, IFNLR1, CDRT15P10, CLPSL2, AC007325.4, GPR3, TMEM89, APOBEC3B, CAMSAP3, SPMAP2, AC016292.3, KISS1R, BCL2L12, SPDEF, XK, RP13-726E6.2, CNFN,
RIMS3, TRIM7, RAP1GAP, PRR5-ARHGAP8, NCAPH2, MT1E, HSD17B10, MAPK8IP2, GREP1, UBE2S, KIRREL2, DRC10, WDR62, RTN4R, TUBB8P7, TRIML1, BAIAP2L1, CYC1, TMEM191B, B4GALNT1, CLPTM1L, CITED4, TRIP13, AKR7A3, PQBP1,
GSS, EPHA6, CDCA5, DBNDD2, MATN4, SUV39H1, SYP, ZNF593, BRD9, RHOV, TOMM40, HMGB2P1, ELFN1, DNAI1, NRG2, ATAD3B, GAD1, H2AB2, ADM5, NMU, SERPINA6, MT1XP1, CDK5RAP1, DISP3, NSUN5,
ZNF602P, SHISA8, CFAP73, HESX1, PIMREG, AUNIP, SPATA33, HOXC13, RP1-34B20.4, RIPPLY2, SNRPB, ITPKA, CFAP144, ORC1, CCNE1, UBE2C, FAM43B, ASPNAT, MT2A, DDR1, ACOT1, DLL3, HMCES, PDF, CRYBG2,
ACY3, SYT8, ATOH7, RP11-109N23.6, MVD, CORT, SLCO4A1, ACAA2, WFDC2, TGFA, ADRM1, KRTAP2-4, TUBB8B, FAM156B, KRT16, PCNA, FAM209A, RP13-644M16.5, DMKN, LRRC61, PADI1, PAQR4, H2AX, PRKCZ, SACK1B,
TK1, IRX2-DT, EGR4, CDCA8, RRP1, ROPN1L, BOP1, MAP7, C19orf33, SLC29A2, S100A6, PLP2, ATAD3A, ATP5MC1P4, UBE2FP1, DFFBP1, TIMM17B, KLHDC4, GALR2, NFS1, TUBB7P, IDH3B, MTG2, F8A1, PLEKHG4B,
HSPBP1, DUSP9, CTNNBL1, KAAG1, LBX1, ADORA1, SYNGR3, RHOF, WRAP53, COCH, GRB7, CFAP90, SPDYE17, RP11-22B23.1, NUP85, CIB2, KCNK7, STK32C, CDC20, SFN, CENPV, FOXRED1, PAFAH1B3, TTC9B, DDX19B,
SFMBT1, SYNGR4, NOC2L, PRPF6, TIGD3, CTAGE8, RFC2, IRX5, RP11-173M1.5, SLC26A10P, TUBB8, OVOL2, SSTR5, ABCC6P2, F12, RP5-1073F15.1, PPFIA3, MCM7, ID1, DKKL1, HES6, RP1-85D24.3, TROAP, TTC23L, HSD11B2

Transcription factor: PAX2 (paired box 2)
